Organism: Homo sapiens
Source: Harmonizome dataset GO Molecular Function Annotations 2023
Set type: molecular function
Association: gene-molecular function associations from curated gene annotations
Measurement: association by literature curation

Genes (26):
KMT5A, EZH2, SETD3, ANTKMT, VCPKMT, SETD2, EEF1AKMT2, SMYD2, SETD9, EEF1AKMT3, SETD7, EEF2KMT, FAM86B2, EHMT2, METTL21EP, EEF1AKMT1, FAM86B1, EHMT1, METTL22, SETD6, ECE2, ATPSCKMT, METTL21A, METTL21C, CSKMT,
ETFBKMT

Gene list: lysine N-methyltransferase activity
Catalysis of the transfer of a methyl group from S-adenosyl-L-methionine to the epsilon-amino group of a lysine residue. (Gene Ontology, GO_0016278)
Link: http://amigo.geneontology.org/amigo/term/GO:0016278
